Organism: Mus musculus
Source: Gene Ontology annotations
Aspect: molecular function
Evidence codes: IEA electronic annotation; ISO sequence orthology; ISS sequence or structural similarity

Genes annotated directly (2):
- Fcmr (Fc fragment of IgM receptor): enables, ISS; ISO
- Pigr: enables, IEA; ISO

GO term: polymeric immunoglobulin binding
Binding to a J-chain-containing polymeric immunoglobulin of the IgA or IgM isotypes.
Identifier: GO:0001790
Parent terms: is a immunoglobulin binding
